Set: heatr1
Species: Danio rerio
Database: FishEnrichr library GO Biological Process 2018
Set type: genes annotated to a Gene Ontology biological process

Genes (53):
- api5 (apoptosis inhibitor 5)
- apoea (apolipoprotein Ea)
- apoeb (apolipoprotein Eb)
- bcl2a (BCL2 apoptosis regulator a)
- bcl2b (BCL2 apoptosis regulator b)
- blm (BLM RecQ like helicase)
- bmp4 (bone morphogenetic protein 4)
- cdk5 (cyclin dependent kinase 5)
- cops5 (COP9 signalosome subunit 5)
- cpeb4a (cytoplasmic polyadenylation element binding protein 4a)
- erbb2 (erb-b2 receptor tyrosine kinase 2)
- fancd2 (FA complementation group D2)
- fgfr1a (fibroblast growth factor receptor 1a)
- fgfr1b (fibroblast growth factor receptor 1b)
- fgfr2 (fibroblast growth factor receptor 2)
- fgfr3 (fibroblast growth factor receptor 3)
- fgfr4 (fibroblast growth factor receptor 4)
- flt1 (fms related receptor tyrosine kinase 1)
- flt3 (fms related receptor tyrosine kinase 3)
- flt4 (fms related receptor tyrosine kinase 4)
- foxb1a (forkhead box B1a)
- gclc (glutamate-cysteine ligase, catalytic subunit)
- igf1rb (insulin like growth factor 1b receptor)
- insra (insulin receptor a)
- insrb (insulin receptor b)
- kdrl (kinase insert domain receptor like)
- LOC101882006
- LOC795735 (serine/threonine-protein kinase pim-1-like)
- m17 (IL-6 subfamily cytokine M17)
- maea (macrophage erythroblast attacher, E3 ubiquitin ligase)
- mdm2 (MDM2 proto-oncogene)
- mst1ra (macrophage stimulating 1 receptor a)
- mst1rb (macrophage stimulating 1 receptor b)
- pimr46 (Pim proto-oncogene, serine/threonine kinase, related 46)
- pimr47 (Pim proto-oncogene, serine/threonine kinase, related 47)
- pimr48 (Pim proto-oncogene, serine/threonine kinase, related 48)
- pimr50 (Pim proto-oncogene, serine/threonine kinase, related 50)
- pimr51 (Pim proto-oncogene, serine/threonine kinase, related 51)
- pimr53 (Pim proto-oncogene, serine/threonine kinase, related 53)
- pimr54 (Pim proto-oncogene, serine/threonine kinase, related 54)
- pimr55 (Pim proto-oncogene, serine/threonine kinase, related 55)
- pimr56 (Pim proto-oncogene, serine/threonine kinase, related 56)
- plrg1 (pleiotropic regulator 1)
- psen2 (presenilin 2)
- runx1t1 (RUNX1 partner transcriptional co-repressor 1)
- si:ch1073-526c11
- si:ch211-122l14
- si:ch211-202m22
- si:ch73-40a2
- si:dkey-58b18
- tyro3 (TYRO3 protein tyrosine kinase)
- yaf2 (YY1 associated factor 2)
- yju2 (YJU2 splicing factor homolog)
